mRNA 3'-end processing
Schizosaccharomyces pombe, Gene Ontology annotations

Any process involved in forming the mature 3' end of an mRNA molecule.

Identifier: GO:0031124
Synonyms: mRNA 3' end processing
Parent terms: is a mRNA processing; is a RNA 3'-end processing
Child terms with annotated genes: mitochondrial mRNA 3'-end processing (2); co-transcriptional mRNA 3'-end processing, cleavage and polyadenylation pathway (22)
Aspect: biological process
Evidence codes: IBA biological aspect of ancestor; IEA electronic annotation; IMP mutant phenotype; NAS non-traceable author statement

Genes annotated directly (6):
- lsc1 (Lsk1 associated cyclin): involved in, NAS PMID:21931816
- lsg1 (Lsk1 complex gamma subunit lsg1): involved in, NAS PMID:21931816
- lsk1 (P-TEFb-associated cyclin-dependent protein kinase Lsk1): involved in, NAS PMID:21931816
- rhn1 (RNA polymerase II transcription termination factor): involved in, IEA; IBA
- seb1 (poly(A)site selection protein Seb1): involved in, IMP PMID:27582274; IEA
- yth1 (cleavage and polyadenylation specificity factor complex subunit Yth1): involved in, IBA

Genes annotated directly: involved in, IEA (7):
- ctf1 (cleavage and polyadenylation specificity factor complex subunit Ctf1)
- pcf11 (cleavage and polyadenylation specificity factor)
- pfs2 (mRNA cleavage and polyadenylation specificity factor complex, WD repeat protein Pfs2)
- rna14 (cleavage and polyadenylation specificity factor complex subunit Rna14)
- rna15 (RNA-binding protein)
- SPOM_SPAC22H10.05C (cleavage and polyadenylation specificity factor complex subunit)
- ssu72 (RNA polymerase II CTD phosphatase Ssu72)

Complexes and other annotated entities (1):
- Carboxy-terminal domain protein kinase complex: involved in, NAS PMID:21931816

Further genes annotated to more specific terms (15):
cft1, cft2, dis2, ipa1, iss1, mpe1, msi2, pin1, pla1, ppn1, pta1, rpm1, rpm2, swd22, ysh1
